Organism: Homo sapiens
Source: Harmonizome dataset TargetScan Predicted Conserved microRNA Targets
Set type: microRNA
Association: target gene-microRNA associations predicted using conserved miRNA seed sequences
Measurement: association by computational motif search

Genes (874):
PALM3, RAB5IF, ATAD2B, NUP50, RPS6KA6, MSMO1, ZDHHC6, PAWR, DNA2, TRPC3, ATF2, SLC25A36, CHFR, HMGA1, RESF1, MFAP3, TOB1, RPGR, MTX2, TGIF2-RAB5IF, STRADB, TSLIG3B, SLC33A1, TIMCC, SLC7A11,
MAPK6, RIPPLY3, GMDS, BFAR, ADAM9, GPR52, ALDH5A1, PRKCD, BID, RBM46, MAP7, THRAP3, TTC13, CDC6, THAP2, CILP, HGF, SYT10, GMFB, TMEM106B, LARP1, TNRC6A, ATP1A2, TM4SF18, EZH2,
PITPNC1, DFFB, PFKFB3, TMEM184B, ASPN, BLOC1S2, C9orf40, CIPC, KLHL42, MYH10, TSLIG3A, NCAM2, ST6GAL2, DEPDC1, TMC7, CTH, PTGS2, RBM24, ACSL3, EP400, EPC2, FAM8A1, DCDC2, ACBD5, ANKS1B,
RDH14, ADAM19, FLVCR1, G2E3, ZNF608, STYX, VANGL2, HSPA8, SULF1, PEX13, DLG4, SAMD8, SENP5, RHOU, PMAIP1, SLC30A7, PON1, CD200, TBC1D15, MXI1, TMEM68, KPNA2, TASOR, TXNRD3, CPSF2,
TNRC6B, TBC1D4, CCDC6, ZNF462, PLEKHG1, WNK3, COMMD8, OVOL2, NTN4, SEPTIN10, ANKS1A, UBE4B, MAEA, BAZ2B, MTFMT, CCDC28A, SLC38A2, RELCH, REEP3, RNF6, STK39, KALRN, POLR3G, PRKCQ, TET2,
NAB1, ARPP19, E2F7, PLOD2, NIPAL4, MAB21L1, MRAS, HOXA5, COL10A1, LIN28B, NFE2L3, RBM20, ZBTB18, UBE2H, SRP19, TAF9B, NAMPT, DMRT3, SRGAP1, B4GALT4, RCN2, PAN3, MGAT4A, REST, PTPN13,
SLC12A2, CDK2AP1, ZNF410, SEMA6D, GSR, SSX2IP, PLCB1, METAP2, RCBTB1, ULK1, FRAT2, PPP1R3D, HPGD, CASZ1, FA2H, ATP11C, SLC25A16, INHBB, EPHA2, WDR33, HOXC4, KIAA2013, TANK, KLHL24, DAPK1,
GSK3B, FHIP1A, CXADR, CHORDC1, USP3, ACVR1C, COL1A2, CPED1, BOD1, RNF141, TTPAL, DEPDC1B, FGD1, SMAD1, CHAC1, NAP1L5, TBC1D12, FGF9, ADM, ABCC4, LOXL2, UBR3, PDHX, PAK2, PRDX3,
INTU, NABP1, CTNND2, TMEM86A, GRHL3, VPS13C, BHLHE40, HAS3, RASSF3, MTDH, BAK1, DIDO1, TRIB2, SLC10A4, NID1, USP15, RAB3IP, SNN, PHAX, GPSM1, FGFR1OP2, MAT2A, TAB3, HEPHL1, ITPRIP,
NUDT11, CHAF1A, KCNK1, LRRC2, OTUD4, RASGEF1A, A1CF, RP2, RAB21, PHF6, AKAP7, MAP2, OSBPL11, ANKIB1, CNPY1, ZDHHC7, CKS2, NXPE3, PPP3R1, CEMIP2, KCNQ4, CDK8, FRMD4B, MTM1, HSPA13,
LSM11, MARK1, PLEKHH1, EIF4G2, ATPAF1, MAN2A1, EPHA5, DNAJB5, RANBP10, TMPPE, TET3, SACS, HAO1, CLASP2, NUP210, ZIC5, GRB10, SRCAP, KCNJ2, RAP1A, SCN5A, HECTD4, PHLDB2, DUSP5, MIER3,
STRBP, LNX2, CREBL2, INTS2, SLC24A4, RTN1, EYA3, GNA13, TENT2, SAMD12, CAPZB, SLC19A2, BCL7B, JAG1, USP53, SHTN1, LTBP1, GTF3C2, RCN1, ESRP1, RAB31, LSM12, PFDN4, DENND10, HOXA9,
GMNC, ADNP2, USP27X, CEP350, ARPP21, OSBPL2, CARMIL1, G3BP2, REEP4, RGS4, HOXC9, CHST3, DLG5, DBR1, PTPRD, ZDHHC20, PDE3B, CCNJL, NCEH1, MICAL3, TBC1D13, TSPYL4, LPAR3, KBTBD8, PCK1,
VGLL4, PLCXD3, MKRN3, CAMSAP1, PIM1, ADAT1, ITGA5, ABL2, OSTM1, ARHGAP17, BCR, UBE2G1, YTHDF3, KMT5A, DMXL1, GPR146, NAGPA, PTEN, RTF1, KMT2C, TNRC6C, SH3D19, ZNF469, PDE4B, TSC22D4,
MYCBP, PRTG, EIF2S1, FBXO11, COL11A1, TMEM200B, PURA, MAP10, KLHL18, KCNH7, JAKMIP2, UBTD2, IPMK, PURG, CDK13, LIMS1, GARIN1B, RLF, DOCK4, PTER, ERO1B, POM121, PHF21A, SFXN1, SERBP1,
STAG3L4, ARMCX2, LCOR, PPM1H, PCDH9, USP25, HSDL2, FRAT1, MEX3B, MFHAS1, ERLIN1, RELL1, TRPS1, ULK2, SLC1A1, ZSWIM6, MAN1A2, SMARCA5, HOOK1, POM121C, CHD1, CELF2, SLC25A37, YAF2, UBE2D1,
PXYLP1, LUZP6, MTPN, RUFY3, SLC7A6, GNPNAT1, NUS1, NRG2, ZNF275, PPP3CB, XKRX, SALL1, CEP68, MYO5B, UBN2, DENND1B, LINGO1, PPP1R15B, EIF3A, SSH2, NIPBL, DYRK1A, UBR4, DCAF7, CTTNBP2NL,
TMCC1, NSD2, EPS15, ARHGAP21, NKTR, PCDH18, PWWP3B, TWF1, EPG5, SERP1, EDRF1, HOXD13, CTDSP2, FAM199X, ANK2, SLC25A20, LEF1, CREBBP, SIRAL2, DAB2, MAP3K2, ALS2, RHOQ, SAR1B, ATOSB,
DNAJC21, CDH4, RBM47, ABCA1, AMOT, ZNF655, PDCD10, ATP9A, TRPM6, CBLL1, IPPK, CDH11, BICRAL, CDH2, ATP10A, PEDS1, ARHGAP29, PDIK1L, GRAMD1C, ITPRID2, CHSY1, PHF3, MCL1, MCC, CNR1,
ADAMTS19, KCNE4, CNOT12, UBE2J1, TRPC6, PI4K2B, COX5A, RBMS1, RGS6, SLC35A3, DDX17, NWD2, UBE2E2, FBXO28, NEK6, SH3RF1, NCOA4, TBC1D32, TP53INP1, NLGN1, TMEM248, KMT5C, CYRIB, SH2D5, SLC71A1,
ACAP2, PPP2R5A, C2CD5, BTBD7, LLPH, OAF, DRAM1, PFKFB2, GALNT7, CDKN1C, NR1D2, EPHA7, BCL11A, ABHD5, OTUD1, PECAM1, RANBP9, COPS7B, CCN2, NETO1, HOMER1, LASP1, STAC2, ZDHHC18, ARL6IP6,
ITGA4, FBXL19, ZNF385B, NUP153, ARID3A, RB1, SLC9A2, ESR1, CDK5R1, USP37, MEGF11, TRAF3, ZFC3H1, TCF12, LRRTM4, ARL5B, PAG1, HECTD3, STK4, KPNA6, ARID2, TNKS2, PHF20, DNMT3B, APCDD1,
GREB1, SPTBN1, COPS2, TMEM260, TET1, SLC38A1, PHAF1, WIPF2, MEGF9, MTMR1, AGPS, CHD5, BRWD1, GDF11, ZFHX4, PRSS35, ABR, ZNF106, TBC1D30, S100PBP, YWHAE, EHD1, DENND5B, KLF4, SLC6A6,
ANKRD11, ERMP1, WNK1, TTC39C, SLC22A23, UBR1, ICE1, MREG, ITPR1, HS6ST1, HAS2, ZNF710, DNAJA2, SLC6A15, BRWD3, ADAM12, ZCCHC24, KAZN, SLC35E2A, ALX4, PPP4R1, UBTF, SLC35E2B, DDX52, MKNK2,
COL22A1, EAF1, ARB2A, SLC7A1, ADAMTS18, RYR3, MYPOP, BPNT2, NOVA1, SCML4, C2CD2L, SLC16A6, PCNX1, PJA2, KDM6A, TMEM135, ZNF217, CTNNBIP1, JARID2, PRR5L, SLC2A3, CMTM4, COL5A1, MARCHF1, SOX17,
HUWE1, NACC2, MOG, GATA4, PTP4A1, TFAP2E, CELSR1, RBM12B, HNF1B, SOX6, TP63, PPP2R3A, SIRAL1, BHLHE22, SLC4A4, ZCCHC2, GGA3, KY, MEX3C, HTR2C, RAB11A, PGRMC2, CSNK1G1, PRKAG2, TFAP2A,
TENT5C, GABRA4, UBE2K, TLK2, ELAVL2, DCBLD2, MAP3K1, UBE2QL1, UBE3A, TANC2, MFSD6, ELAVL3, NLK, NUAK2, TIAL1, TFAP2C, SMAD4, LMAN1, RNF138, MNX1, ZNF629, SHC4, CELF1, ENPEP, CACNB2,
ARHGEF26, TPPP, PLBD2, TTC28, ERC2, SOCS6, WNT5A, TCF7L2, FNIP1, ATXN7, B4GALT1, RNF170, SLC26A9, FPGT, PLXND1, MAP1A, TMEM33, PIK3R3, DDX3X, CARM1, HNRNPUL1, CDK6, XPR1, GRSF1, WAPL,
NRAS, USP9X, ZNRF3, BICD2, RAP2C, CPEB4, ENC1, CDR2L, SRSF3, EIF5, MITF, RCOR1, ZBTB38, CREBZF, OCLN, WWP2, MIB1, CCNL2, LRCH1, RPRD2, NAA15, MYLK3, CPEB2, LHX1, GRK2,
TMEM88, MATR3, NHSL1, IPO7, CPEB3, LARP4B, COL4A3, HIPK2, SCAMP1, BBX, TP53INP2, ANKRD52, CORO1C, MAP3K9, SBNO1, CCNJ, KPNA3, RFX7, NIPA1, PRELP, LMLN, EFCAB14, C1GALT1, MAP1B, PPM1B,
MFAP3L, GOLGA3, CEBPG, NHS, COL19A1, ARHGEF12, ZC3H7B, TMEM43, MMP14, ZNF697, RPS6KA2, PTPN3, FAXC, HS2ST1, LPP, YPEL1, PLCL1, CPM, ITGB8, MAP9, MEF2C, ITGA6, ACER3, MED13L, ARK2N,
HIPK1, HELZ, DNAAF9, PELI2, FUT9, LETM1, DCUN1D3, ETNK1, GRK3, LHFPL4, ZYG11B, TLCD4, ACADSB, ANKRD50, AGPAT5, ZFHX3, TMEM64, HMGA2, DUSP4, VSIG10, AMMECR1, ACVR2B, PANK1, KCNN3, PRKAA2,
SLC2A13, ADGRL1, PLXNA2, ARHGAP26, SSPN, FOXP2, AGO1, HAPLN1, TMTC3, ACSL4, PDE4D, IGF1, SNX30, PSD3, ZNF652, KIF21B, REPS2, RORA, ARL4C, BCL9L, PGM2L1, PIK3C2A, PAIP2B, KCTD16, MMP16,
PGR, CACNA1C, SMAD2, ST8SIA4, ZKSCAN8, ONECUT2, KLHL15, LIFR, KCMF1, ZNF148, C2CD2, ADAMTS6, CCSER2, RIMKLA, CREBRF, ZFX, ZNF516, GALNT10, FOXJ3, NEXMIF, VMA21, SYT2, ABHD2, TRERF1, AAK1,
MLEC, SH3PXD2A, KIAA1549L, CREB1, CACNB4, E2F2, FBXW2, CCDC50, SOCS7, CHIC1, SGMS2, UGGT1, TNPO1, CCND2, NRIP1, GPR12, PLEKHM3, BCAT1, NAV1, TAOK1, NATD1, PPP1R9A, TMEM178B, USF3

Gene list: hsa-miR-26a
Link: http://www.targetscan.org/cgi-bin/targetscan/vert_70/targetscan.cgi?mirg=hsa-miR-26a
